Disease: brain small vessel disease 5 with osteoporosis
Species: Homo sapiens
Database: Rat Genome Database disease ontology annotations
Description: A brain small vessel disease characterized by onset of neurologic symptoms in adulthood. Features include cognitive decline, psychiatric disturbances, osteoporosis with frequent fractures, and cerebral infarctions associated with brain imaging abnormalities, including lacunal infarcts, microbleeds, enlarged perivascular spaces, white matter abnormalities, and brain atrophy that has material basis in heterozygous mutation in the ARHGEF15 gene on chromosome 17p13.
Identifier: DOID:0061235
Synonyms: ARHGEF15-RELATED CONDITION; brain small vessel disease 5; BSVD5
Parent terms: is a autosomal dominant disease; is a brain small vessel disease
Evidence codes: IAGP association of genotype and phenotype

Genes annotated directly (1):
- ARHGEF15 (Rho guanine nucleotide exchange factor 15): IAGP from ClinVar; IAGP from OMIM; IAGP from ClinVar PMID:25741868; 1 more
